Set: TG(18:2(9Z,12Z)/22:5(7Z,10Z,13Z,16Z,19Z)/18:2(9Z,12Z))
Species: Homo sapiens
Database: Harmonizome dataset HMDB Metabolites of Enzymes
Link: http://www.hmdb.ca/metabolites/HMDB52801
Set type: metabolite
Association: protein-metabolite associations by manual literature curation
Measurement: association by literature curation

Genes (34):
- APOA1 (apolipoprotein A1)
- APOA4 (apolipoprotein A4)
- APOA5 (apolipoprotein A5)
- APOB (apolipoprotein B)
- APOC3 (apolipoprotein C3)
- APOE (apolipoprotein E)
- CD36 (CD36 molecule (CD36 blood group))
- CEL (carboxyl ester lipase)
- CES1 (carboxylesterase 1)
- CETP (cholesteryl ester transfer protein)
- CPT1A (carnitine palmitoyltransferase 1A)
- CPT1B (carnitine palmitoyltransferase 1B)
- CPT2 (carnitine palmitoyltransferase 2)
- DGAT1 (diacylglycerol O-acyltransferase 1)
- DGAT2 (diacylglycerol O-acyltransferase 2)
- LIPA (lipase A, lysosomal acid type)
- LIPC (lipase C, hepatic type)
- LIPE (lipase E, hormone sensitive type)
- LIPF (lipase F, gastric type)
- LIPG (lipase G, endothelial type)
- LPL (lipoprotein lipase)
- MGLL (monoglyceride lipase)
- MOGAT1 (monoacylglycerol O-acyltransferase 1)
- MOGAT2 (monoacylglycerol O-acyltransferase 2)
- MOGAT3 (monoacylglycerol O-acyltransferase 3)
- MTTP (microsomal triglyceride transfer protein)
- P4HB (prolyl 4-hydroxylase subunit beta)
- PLB1 (phospholipase B1)
- PNLIP (pancreatic lipase)
- PNLIPRP1 (pancreatic lipase related protein 1)
- PNLIPRP2 (pancreatic lipase related protein 2 (gene/pseudogene))
- PNPLA3 (patatin like domain 3, 1-acylglycerol-3-phosphate O-acyltransferase)
- PNPLA4 (patatin like domain 4, phospholipase and triacylglycerol lipase)
- SLC27A1 (solute carrier family 27 member 1)
